# purine ribonucleotide transport

Organism: Homo sapiens
Source: Harmonizome dataset GO Biological Process Annotations 2023
Set type: biological process
Association: gene-biological process associations from curated gene annotations
Measurement: association by literature curation

The directed movement of a purine ribonucleotide, any compound consisting of a purine ribonucleoside (a purine organic base attached to a ribose sugar) esterified with (ortho)phosphate, into, out of or within a cell. (Gene Ontology, GO_0015868)

Genes (20):
ABCC4, ABCC5, ABCC6, CALHM1, CALHM3, LRRC8A, LRRC8C, LRRC8D, LRRC8E, SLC17A9, SLC19A1, SLC25A17, SLC25A23, SLC25A24, SLC25A25, SLC25A4, SLC25A41, SLC25A42, SLC35B2, SLC35B3

Link: http://amigo.geneontology.org/amigo/term/GO_0015868
